Organism: Homo sapiens
Source: Harmonizome dataset Sanger Dependency Map Cancer Cell Line Proteomics
Set type: cell line
Association: gene-cell line associations by differential expression of genes across cell lines
Measurement: protein expression by mass spectrometry

Higher abundance (100):
- ABI2 (abl interactor 2)
- ARL3 (ARF like GTPase 3)
- ATP6V1A (ATPase H+ transporting V1 subunit A)
- ATP6V1B2 (ATPase H+ transporting V1 subunit B2)
- ATP6V1G1 (ATPase H+ transporting V1 subunit G1)
- ATP6V1H (ATPase H+ transporting V1 subunit H)
- ATXN10 (ataxin 10)
- C12orf57 (chromosome 12 open reading frame 57)
- C1orf122 (chromosome 1 open reading frame 122)
- CALB1 (calbindin 1)
- CC2D1A (coiled-coil and C2 domain containing 1A)
- CFAP36 (cilia and flagella associated protein 36)
- CFDP1 (chromatin remodeling protein CFDP1)
- CKAP2 (cytoskeleton associated protein 2)
- CSNK1E (casein kinase 1 epsilon)
- DESI1 (desumoylating isopeptidase 1)
- DHPS (deoxyhypusine synthase)
- DOHH (deoxyhypusine hydroxylase)
- DYNC1LI1 (dynein cytoplasmic 1 light intermediate chain 1)
- EIF2B3 (eukaryotic translation initiation factor 2B subunit gamma)
- ELAVL2 (ELAV like RNA binding protein 2)
- ENO2 (enolase 2)
- ENO3 (enolase 3)
- ERCC6L (ERCC excision repair 6 like DNA helicase)
- G3BP2 (G3BP stress granule assembly factor 2)
- GDI1 (GDP dissociation inhibitor 1)
- GEMIN8 (gem nuclear organelle associated protein 8)
- GLRX (glutaredoxin)
- GPATCH11 (G-patch domain containing 11)
- GPKOW (G-patch domain and KOW motifs)
- GTPBP1 (GTP binding protein 1)
- HCFC1 (host cell factor C1)
- HMGN2 (high mobility group nucleosomal binding domain 2)
- HPRT1 (hypoxanthine phosphoribosyltransferase 1)
- HSD17B10 (hydroxysteroid 17-beta dehydrogenase 10)
- HSPA4L (heat shock protein family A (Hsp70) member 4 like)
- IFT27 (intraflagellar transport 27)
- IMPA1 (inositol monophosphatase 1)
- INTS7 (integrator complex subunit 7)
- KIF11 (kinesin family member 11)
- KIF1C (kinesin family member 1C)
- KIF4A (kinesin family member 4A)
- KLC1 (kinesin light chain 1)
- KLC2 (kinesin light chain 2)
- KNSTRN (kinetochore localized astrin (SPAG5) binding protein)
- LGALSL (galectin like)
- LINC01254 (long independently transcribed non-coding RNA 1254)
- LOC100418640
- LOC101928236 (uncharacterized LOC101928236)
- LRRK1 (leucine rich repeat kinase 1)
- LSM14B (LSM family member 14B)
- LSM2 (LSM2 homolog, U6 small nuclear RNA and mRNA degradation associated)
- MAP7D2 (MAP7 domain containing 2)
- MAPRE3 (microtubule associated protein RP/EB family member 3)
- MECP2 (methyl-CpG binding protein 2)
- MORF4L2 (mortality factor 4 like 2)
- MSRA (methionine sulfoxide reductase A)
- MTCL2 (microtubule crosslinking factor 2)
- NECAP1 (NECAP endocytosis associated 1)
- PBK (PDZ binding kinase)
- PCM1 (pericentriolar material 1)
- PCSK1 (proprotein convertase subtilisin/kexin type 1)
- PDPR (pyruvate dehydrogenase phosphatase regulatory subunit)
- PFDN4 (prefoldin subunit 4)
- PFDN5 (prefoldin subunit 5)
- PPP2CB (protein phosphatase 2 catalytic subunit beta)
- PPP2R1A (protein phosphatase 2 scaffold subunit Aalpha)
- PPP2R2A (protein phosphatase 2 regulatory subunit Balpha)
- PPP6R2 (protein phosphatase 6 regulatory subunit 2)
- PRRC2A (proline rich coiled-coil 2A)
- PTRHD1 (peptidyl-tRNA hydrolase domain containing 1)
- RAB27B (RAB27B, member RAS oncogene family)
- RAD23A (RAD23 nucleotide excision repair protein A)
- RBBP7 (RB binding protein 7, chromatin remodeling factor)
- RRM2 (ribonucleotide reductase regulatory subunit M2)
- SCG2 (secretogranin II)
- SCML2 (Scm polycomb group protein like 2)
- SH3RF1 (SH3 domain containing ring finger 1)
- SLC4A1AP (solute carrier family 4 member 1 adaptor protein)
- SNU13 (small nuclear ribonucleoprotein 13)
- SNX12 (sorting nexin 12)
- SPC24 (SPC24 component of NDC80 kinetochore complex)
- SVIL (supervillin)
- SYAP1 (synapse associated protein 1)
- SYN1 (synapsin I)
- TMSB4X (thymosin beta 4 X-linked)
- TP53I11 (tumor protein p53 inducible protein 11)
- TSR2 (TSR2 ribosome maturation factor)
- TUBGCP2 (tubulin gamma complex component 2)
- UBA1 (ubiquitin like modifier activating enzyme 1)
- UBE2C (ubiquitin conjugating enzyme E2 C)
- UBE2M (ubiquitin conjugating enzyme E2 M)
- UBE2S (ubiquitin conjugating enzyme E2 S)
- UBE2T (ubiquitin conjugating enzyme E2 T)
- UBE2V2 (ubiquitin conjugating enzyme E2 V2)
- UBL4A (ubiquitin like 4A)
- UBQLN2 (ubiquilin 2)
- VBP1 (VHL binding protein 1)
- VTN (vitronectin)
- WASF3 (WASP family member 3)

Lower abundance (96):
- SCAMP2 (secretory carrier membrane protein 2)
- SMPDL3B (sphingomyelin phosphodiesterase acid like 3B)
- PLEKHA6 (pleckstrin homology domain containing A6)
- DNAJC19 (DnaJ heat shock protein family (Hsp40) member C19)
- UTP15 (UTP15 small subunit processome component)
- SMPD4 (sphingomyelin phosphodiesterase 4)
- GSTP1 (glutathione S-transferase pi 1)
- MRPS2 (mitochondrial ribosomal protein S2)
- PEX3 (peroxisomal biogenesis factor 3)
- MRPS21 (mitochondrial ribosomal protein S21)
- ZNF644 (zinc finger protein 644)
- DHX37 (DEAH-box helicase 37)
- USP36 (ubiquitin specific peptidase 36)
- OSTC (oligosaccharyltransferase complex non-catalytic subunit)
- STT3A (STT3 oligosaccharyltransferase complex catalytic subunit A)
- MX2 (MX dynamin like GTPase 2)
- SLC25A29 (solute carrier family 25 member 29)
- ZC3H8 (zinc finger CCCH-type containing 8)
- MECR (mitochondrial trans-2-enoyl-CoA reductase)
- KIAA0586 (KIAA0586)
- COMTD1 (catechol-O-methyltransferase domain containing 1)
- CCSER2 (coiled-coil serine rich protein 2)
- ATP2B2 (ATPase plasma membrane Ca2+ transporting 2)
- DDI1 (DDI proteasomal shuttling factor 1)
- PIGG (phosphatidylinositol glycan anchor biosynthesis class G (EMM blood group))
- JAG1 (jagged canonical Notch ligand 1)
- ECSIT (ECSIT signaling integrator)
- HARS2 (histidyl-tRNA synthetase 2, mitochondrial)
- KNTC1 (kinetochore associated 1)
- LRPPRC (leucine rich pentatricopeptide repeat containing)
- LPCAT2 (lysophosphatidylcholine acyltransferase 2)
- MDN1 (midasin AAA ATPase 1)
- KRI1 (KRI1 homolog)
- PBX1 (PBX homeobox 1)
- ERGIC1 (endoplasmic reticulum-golgi intermediate compartment 1)
- IVD (isovaleryl-CoA dehydrogenase)
- LAMB2 (laminin subunit beta 2)
- TFAP2D (transcription factor AP-2 delta)
- NOP56 (NOP56 ribonucleoprotein)
- RCHY1 (ring finger and CHY zinc finger domain containing 1)
- AASS (aminoadipate-semialdehyde synthase)
- DARS2 (aspartyl-tRNA synthetase 2, mitochondrial)
- CFAP45 (cilia and flagella associated protein 45)
- MDH2 (malate dehydrogenase 2)
- BRCA1 (BRCA1 DNA repair associated)
- FASTKD4 (FASTK mitochondrial RNA regulator 4)
- CELF2 (CUGBP Elav-like family member 2)
- GAR1 (GAR1 ribonucleoprotein)
- MRPL21 (mitochondrial ribosomal protein L21)
- NAAA (N-acylethanolamine acid amidase)
- SMPD1 (sphingomyelin phosphodiesterase 1)
- RBM38 (RNA binding motif protein 38)
- UBL3 (ubiquitin like 3)
- H1-1 (H1.1 linker histone, cluster member)
- ECHDC1 (ethylmalonyl-CoA decarboxylase 1)
- OPA3 (outer mitochondrial membrane lipid metabolism regulator OPA3)
- CDK16 (cyclin dependent kinase 16)
- SEL1L (SEL1L adaptor subunit of SYVN1 ubiquitin ligase)
- FASTKD5 (FASTK mitochondrial RNA regulator 5)
- PIGS (phosphatidylinositol glycan anchor biosynthesis class S)
- RAB4A (RAB4A, member RAS oncogene family)
- ITCH (itchy E3 ubiquitin protein ligase)
- MCM3AP (minichromosome maintenance complex component 3 associated protein)
- MIPEP (mitochondrial intermediate peptidase)
- CES2 (carboxylesterase 2)
- MRPL20 (mitochondrial ribosomal protein L20)
- EGFR (epidermal growth factor receptor)
- XPO4 (exportin 4)
- TM9SF1 (transmembrane 9 superfamily member 1)
- ABCC4 (ATP binding cassette subfamily C member 4 (PEL blood group))
- RPF2 (ribosome production factor 2 homolog)
- SNX8 (sorting nexin 8)
- WDR46 (WD repeat domain 46)
- ADAMTS12 (ADAM metallopeptidase with thrombospondin type 1 motif 12)
- RREB1 (ras responsive element binding protein 1)
- HOXA10 (homeobox A10)
- FBL (fibrillarin rRNA 2'-O-methyltransferase)
- VCAN (versican)
- PLSCR3 (phospholipid scramblase 3)
- CDK5RAP3 (CDK5 regulatory subunit associated protein 3)
- RBM19 (RNA binding motif protein 19)
- PPP1R3D (protein phosphatase 1 regulatory subunit 3D)
- SLAIN1 (SLAIN family member 1)
- WFIKKN2 (WAP, follistatin/kazal, immunoglobulin, kunitz and netrin domain containing 2)
- WRAP73 (WD repeat containing, antisense to TP73)
- STRIP2 (striatin interacting protein 2)
- SPNS1 (SPNS lysolipid transporter 1, lysophospholipid)
- THOC5 (THO complex subunit 5)
- TMEM109 (transmembrane protein 109)
- HIGD2A (HIG1 hypoxia inducible domain family member 2A)
- PTPN13 (protein tyrosine phosphatase non-receptor type 13)
- DENND4A (DENN domain containing 4A)
- PIK3C2A (phosphatidylinositol-4-phosphate 3-kinase catalytic subunit type 2 alpha)
- RSL24D1 (ribosomal L24 domain containing 1)
- PCLO (piccolo presynaptic cytomatrix protein)
- NUP160 (nucleoporin 160)

Set: NCI-H1155
Link: https://cellmodelpassports.sanger.ac.uk/passports/SIDM00651
